# muscular dystrophy-dystroglycanopathy type B6

Organism: Mus musculus
Source: Rat Genome Database disease ontology annotations
Evidence codes: IAGP association of genotype and phenotype; ISO sequence orthology

A congenital muscular dystrophy characterized by autosomal recessive inheritance of muscular dystrophy with mental retardation and structural brain abnormalities that has material basis in homozygous or compound heterozygous mutation in the LARGE gene on chromosome 22q12.

Genes annotated directly (1):
- Large1 (LARGE xylosyl- and glucuronyltransferase 1): IAGP from MouseDO; ISO from OMIM; ISO from ClinVar PMID:12966029; 1 more

Identifier: DOID:0110637
Synonyms: congenital muscular dystrophy-dystroglycanopathy with impaired intellectual development, type B6; congenital muscular dystrophy-dystroglycanopathy with mental retardation, type B6; congenital muscular dystrophy, LARGE-related; congenital muscular dystrophy, type 1D; MDC1D; MDDGB6
Parent terms: is a autosomal recessive disease; is a muscular dystrophy-dystroglycanopathy type B; is a intellectual disability
